Organism: Homo sapiens
Source: Enrichr library Rare Diseases GeneRIF ARCHS4 Predictions
Set type: genes associated with a disease
Resource: https://www.ncbi.nlm.nih.gov/gene/about-generif

Genes (200):
BNIPL, DSP, KRTDAP, JUP, A2ML1, SPRR2A, DCD, RNASE7, SPRR2B, KRT1, NIPAL1, KRT10, EMP2, IGFL3, CLDN1, COL17A1, KRT2, IL20RB, GAN, PSAPL1, SACK1G, PLA2G4E, RAB25, PSORS1C2, BPIFC,
SDR9C7, IL36G, SFN, LCE3D, FABP5P7, C6orf132, KLK10, GLTP, GRHL1, LCE2D, TINCR, LGALS7, KRT6C, SERPINB4, FAM25A, HRNR, PKP1, PROM2, LYPD5, EPHX3, AADACL2, LCE2A, CST6, SPRR2G, LAD1,
FHIP1A, TMEM86A, LAMB4, SERPINA12, PPL, ABCA12, KLK7, PGLYRP3, FOXN1, CSTA, DUOXA1, FAT2, DSG1, LCE1A, SLC39A2, GJB6, KCNK7, S100A7A, KRT6B, PKP3, PI3, PLA2G2F, SACK1C, SPRR1A, CDSN,
NDRG1, KPLCE, RNF39, ASPRV1, LCE5A, KRT6A, AHNAK2, SPRR2F, SPRR2D, POF1B, SLURP1, MTRNR2L2, DSC1, GPR87, TMPRSS13, LCE6A, LORICRIN, LCE2C, SACK1B, LCE1E, RDH12, SDC1, CRCT1, LCE1F, PERP,
TMEM79, NLRP10, KRT17, CNFN, LY6D, CARD18, CALML5, TRIM29, XKRX, TRPV3, LGALS7B, SLC10A6, SPINK5, KLK13, CWH43, IVL, LCE3E, CLCA2, CALML3, GJB2, KRT16P3, HR, ALDH3B2, GJB5, TGM1,
CTC-518B2.8, GJB4, ZNF750, WFDC5, GRHL3, SERPINB7, KRT77, IL36RN, S100A7, ADGRF4, DMKN, FLG, TACSTD2, DEFB103A, RP1-20N18.10, LCE1C, TP63, IRF6, CERS3, GSDMA, KLK8, WFDC12, KPRP, SERPINB13, SBSN,
KRT75, LIPM, GJB3, PNLIPRP3, IL37, DSC2, ALOX12B, NECTIN1, SPRR2E, FLG2, DEFB4B, ALOXE3, ANXA8L1, SULT2B1, FAM25BP, ACP7, KRT16, SPRR1B, LCE2B, XG, NECTIN4, MAB21L4, SCEL, DEFB4A, LCE1B,
DEFB103B, LY6G6C, IFFO2, KRT14, CYP4F22, AQP3, GSDMC, SDR16C5, PLA2G4D, CAPNS2, SERPINB5, KLK5, CRYBG2, PLA2G4F, CASP14, DSC3, TGM5, CDH3, SERPINB12, PGLYRP4, DSG3, NCCRP1, DENND2C, PPP1R13L, LYPD3

Set: X-linked ichthyosis
